# motor behavior

Organism: Homo sapiens
Source: Gene Ontology annotations
Aspect: biological process
Evidence codes: IEA electronic annotation; IGI genetic interaction; IMP mutant phenotype; ISS sequence or structural similarity

The specific neuromuscular movement of a single organism in response to external or internal stimuli.

Genes annotated directly (5):
- ATP1B2 (ATPase Na+/K+ transporting subunit beta 2): acts upstream of or within, ISS
- DCTN1 (dynactin subunit 1): involved in, IMP PMID:18305234; IMP PMID:18364389
- GRPR (gastrin releasing peptide receptor): involved in, ISS; IEA
- MFSD2A (MFSD2 lysolipid transporter A, lysophospholipid): acts upstream of or within, ISS
- PRKAA1 (protein kinase AMP-activated catalytic subunit alpha 1): involved in, IGI with HTT PMID:21768291

Genes annotated directly: involved in, IEA (4):
NR3C1, SLC1A1, TUBA1A, VPS54

Further genes annotated to more specific terms (2):
GRP, C12orf57

Identifier: GO:0061744
Parent terms: is a behavior
Child terms with annotated genes: psychomotor behavior (3)
